Organism: Schizosaccharomyces pombe
Source: PomBase single-locus phenotype annotations

Genes whose perturbation gives this phenotype (1):
- ndc80 (protein Ndc80): ndc80-21 (amino_acid_mutation, Not assayed or wild type, microscopy) PMID:21256022

Phenotype: syntelic kinetochore attachment during mitosis
A cellular process phenotype in which the attachment of spindle microtubules to the kinetochore during a mitotic nuclear division results in the connection of both sister kinetochores to microtubules from the same spindle pole.
Identifier: FYPO:0004366
Synonyms: syntelic attachment of spindle microtubules to kinetochore during mitosis; syntelic kinetochore attachment during mitotic nuclear division; syntelic kinetochore attachment during vegetative growth
Parent terms: is a abnormal attachment of mitotic spindle microtubules to kinetochore
